Tinea pedis
Homo sapiens, Enrichr library Jensen DISEASES

Set type: genes associated with a disease
Resource: http://diseases.jensenlab.org/

Genes (10):
- ARSI (arylsulfatase family member I)
- BCLAF1 (BCL2 associated transcription factor 1)
- DCD (dermcidin)
- DEFB4B (defensin beta 4B)
- GSTM4 (glutathione S-transferase mu 4)
- POLR2B (RNA polymerase II subunit B)
- RHBDF2 (rhomboid 5 homolog 2)
- TECR (trans-2,3-enoyl-CoA reductase)
- TRD-GTC9
- TRIT1 (tRNA isopentenyltransferase 1)
